Organism: Rattus norvegicus
Source: Gene Ontology annotations
Aspect: molecular function
Evidence codes: IBA biological aspect of ancestor; IDA direct assay; IEA electronic annotation; ISO sequence orthology

Genes annotated directly (3):
- Sec61a1 (SEC61 translocon subunit alpha 1): enables, IBA
- Ap2m1 (adaptor related protein complex 2 subunit mu 1): enables, IDA PMID:12121421; IEA; ISO
- Sec61a2 (SEC61 translocon subunit alpha 2): enables, IBA

Further genes annotated to more specific terms (14):
Cemip Kdelr1 Kdelr2 Kdelr3 Pex19 Pex39 Pex5 Pex5l Pex7 Srp14 Srp14l1 Srp54a Srp68 Tomm20

GO term: signal sequence receptor activity
Binding to a signal sequence, a short stretch of amino acids found in a protein that acts as a signal for its proper localization in the cell.
Identifier: GO:0005048
Parent terms: is a molecular_function
Child terms with annotated genes: peroxisome signal sequence receptor activity (5); endoplasmic reticulum signal sequence receptor activity (4); ER lumen protein retrieval receptor activity (4); mitochondrial signal sequence receptor activity (1)
